Organism: Danio rerio
Source: Gene Ontology annotations
Aspect: biological process
Evidence codes: IMP mutant phenotype

Genes annotated directly (1):
- dnajb6b (DnaJ heat shock protein family (Hsp40) member B6b): acts upstream of or within, IMP PMID:27642634

Further genes annotated to more specific terms (8):
ubxn2a, syvn1, herpud1, ptpn1, nck1b, nck1a, ufl1, ddrgk1

GO term: negative regulation of response to endoplasmic reticulum stress
Any process that stops, prevents or reduces the frequency, rate or extent of a response to endoplasmic reticulum stress.
Identifier: GO:1903573
Synonyms: down regulation of cellular response to endoplasmic reticulum stress; down regulation of ER stress response; down regulation of response to endoplasmic reticulum stress; down regulation of response to ER stress; down-regulation of cellular response to endoplasmic reticulum stress; down-regulation of ER stress response
Parent terms: is a negative regulation of cellular process; is a negative regulation of response to stimulus; is a regulation of response to endoplasmic reticulum stress
Regulates: negatively regulates response to endoplasmic reticulum stress
Child terms with annotated genes: negative regulation of endoplasmic reticulum unfolded protein response (5); negative regulation of endoplasmic reticulum stress-induced intrinsic apoptotic signaling pathway (2); negative regulation of ERAD pathway (1)
